Organism: Homo sapiens
Source: DGIdb

Targets (42):
- TYMS (thymidylate synthetase): PharmGKB
- CYP2C9 (cytochrome P450 family 2 subfamily C member 9): DTC
- TPMT (thiopurine S-methyltransferase): PharmGKB
- BMP7 (bone morphogenetic protein 7): PharmGKB
- CYBA (cytochrome b-245 alpha chain): PharmGKB
- NOS3 (nitric oxide synthase 3): PharmGKB
- CXCL12 (C-X-C motif chemokine ligand 12): PharmGKB
- APOE (apolipoprotein E): NCI
- GSTA1 (glutathione S-transferase alpha 1): PharmGKB
- MYC (MYC proto-oncogene, bHLH transcription factor): NCI
- CYP1A2 (cytochrome P450 family 1 subfamily A member 2): DTC
- TYMSOS (TYMS opposite strand RNA): PharmGKB
- NCF4 (neutrophil cytosolic factor 4): PharmGKB
- NR3C1 (nuclear receptor subfamily 3 group C member 1): agonist; ChEMBL, DTC, GuideToPharmacology, PharmGKB, TEND, TTD, TdgClinicalTrial
- MIR4268 (microRNA 4268): PharmGKB
- CYP2D6 (cytochrome P450 family 2 subfamily D member 6 (gene/pseudogene)): DTC
- MC2R (melanocortin 2 receptor): NCI
- PTPRC (protein tyrosine phosphatase receptor type C): NCI
- SLC19A1 (solute carrier family 19 member 1): PharmGKB
- HSD17B10 (hydroxysteroid 17-beta dehydrogenase 10): DTC
- AR (androgen receptor): DTC
- ANXA1 (annexin A1): TEND
- CYP3A5 (cytochrome P450 family 3 subfamily A member 5): PharmGKB
- NFATC1 (nuclear factor of activated T cells 1): PharmGKB
- GSTM1 (glutathione S-transferase mu 1): NCI
- TG (thyroglobulin): NCI
- ITGB2 (integrin subunit beta 2): NCI
- CYP2C19 (cytochrome P450 family 2 subfamily C member 19): PharmGKB
- ABCB1 (ATP binding cassette subfamily B member 1): PharmGKB
- VWF (von Willebrand factor): NCI
- DOK5 (docking protein 5): PharmGKB
- CTLA4 (cytotoxic T-lymphocyte associated protein 4): PharmGKB
- CALCA (calcitonin related polypeptide alpha): NCI
- MIR3117 (microRNA 3117): PharmGKB
- CYP3A4 (cytochrome P450 family 3 subfamily A member 4): DTC
- GSTP1 (glutathione S-transferase pi 1): NCI
- EDNRA (endothelin receptor type A): PharmGKB
- GATA3 (GATA binding protein 3): PharmGKB
- IFNG (interferon gamma): NCI
- LINC00251 (long independently transcribed non-coding RNA 251): PharmGKB
- MBP (myelin basic protein): NCI
- ATF5 (activating transcription factor 5): PharmGKB

Compound: PREDNISONE
